Compounds and their targets, DGIdb
Organism: Homo sapiens

COMPOUND V [PMID: 29351497]: RGS17 (inhibitor; GuideToPharmacology)
COMPOUND IV [PMID: 29351497]: RGS17 (inhibitor; GuideToPharmacology)
PSEUDOCHELERYTHRINE: RGS17 (inhibitor; GuideToPharmacology)
COMPOUND II [PMID: 29351497]: RGS17 (inhibitor; GuideToPharmacology)
COMPOUND III [PMID: 29351497]: RGS17 (inhibitor; GuideToPharmacology)
COMPOUND I [PMID: 29351497]: RGS17 (inhibitor; GuideToPharmacology)
DOCOSAPENTAENOIC ACID: RGS4 (DTC)
LEUKOTRIENE D4: RGS4 (DTC)
URIDINE MONOPHOSPHATE: RGS4 (DTC)
D-ALANINE: RGS4 (DTC)
5-HYDROXYFLAVONE: RGS4 (DTC)
PODOCARIC ACID: RGS4 (DTC)
PROPENTOFYLLINE: RGS4 (DTC); CYP1A2 (DTC)
5,4'-DIHYDROXYFLAVONE: RGS4 (DTC); CYP3A4 (DTC); MAPK1 (DTC)
DIMETHYLPINOCEMBRIN: RGS4 (DTC); HSD17B10 (DTC); CYP3A4 (DTC)
(5Z)-1-(2-FLUOROPHENYL)-2-SULFANYLIDENE-5-(THIOPHEN-2-YLMETHYLIDENE)-1,3-DIAZINANE-4,6-DIONE: RGS4 (inhibitor; GuideToPharmacology)
(5Z)-5-[(5-BROMOTHIOPHEN-2-YL)METHYLIDENE]-1-METHYL-2-SULFANYLIDENE-1,3-DIAZINANE-4,6-DIONE: RGS4 (inhibitor; GuideToPharmacology)
(5E)-1-(4-FLUOROPHENYL)-5-[(5-METHYLTHIOPHEN-2-YL)METHYLIDENE]-2-SULFANYLIDENE-1,3-DIAZINANE-4,6-DIONE: RGS4 (inhibitor; GuideToPharmacology)
(4Z)-1-(3-FLUOROPHENYL)-4-(2-OXO-1H-INDOL-3-YLIDENE)PYRAZOLIDINE-3,5-DIONE: RGS4 (inhibitor; GuideToPharmacology)
CCG-4986: RGS4 (inhibitor; GuideToPharmacology)
RGS4 INHIBITOR 11B: RGS4 (inhibitor; GuideToPharmacology); RGS8 (inhibitor; GuideToPharmacology)
CCG-203920: RGS4 (inhibitor; GuideToPharmacology); RGS8 (inhibitor; GuideToPharmacology)
1-Benzyl-3-bromo-1H-pyrrole-2,5-dione: RGS8 (TTD)
1-Benzyl-3-p-tolyl-1H-pyrrole-2,5-dione: RGS8 (TTD)
[14C]METHYLAMINE: RHAG (GuideToPharmacology)
ROZROLIMUPAB: RHD (inhibitor; ChEMBL)
MOROLIMUMAB: RHD (inhibitor; ChEMBL)
ROLEDUMAB: RHD (inhibitor; ChEMBL, TTD)
ATOROLIMUMAB: RHD (other/unknown; ChEMBL)
4,4'-HYDROXYBIPHENYL: RHEB (DTC)
VX-210: RHO (TTD)
CLAUSINE E: RHOA (DTC)
TRIMETHYL-[3-(TETRADECANE-1-SULFONYLAMINO)-PROPYL]-AMMONIUM IODIDE: RHOB (DTC)
NSC-126188: RHOB (DTC)
SLR14: RIGI (agonist; GuideToPharmacology)
Tricyclic compound 10: RIPK1 (TTD)
Tricyclic compound 8: RIPK1 (TTD)
Tricyclic compound 9: RIPK1 (TTD)
GSK2982772: RIPK1 (inhibitor; ChEMBL, GuideToPharmacology, TTD)
GSK'547: RIPK1 (inhibitor; GuideToPharmacology)
